# reactive oxygen species metabolic process

Organism: Dictyostelium discoideum
Source: Gene Ontology annotations
Aspect: biological process
Evidence codes: IMP mutant phenotype

The chemical reactions and pathways involving a reactive oxygen species, any molecules or ions formed by the incomplete one-electron reduction of oxygen. They contribute to the microbicidal activity of phagocytes, regulation of signal transduction and gene expression, and the oxidative damage to biopolymers.

Genes annotated directly (1):
- aif (apoptosis inducing factor): involved in, IMP PMID:27663234

Further genes annotated to more specific terms (20):
- catA (hypothetical protein)
- catB (hypothetical protein)
- ccs (copper chaperone for superoxide dismutase)
- DDB_G0277349 (hypothetical protein)
- DDB_G0289993 (acyl-CoA oxidase)
- DDB_G0291366 (hypothetical protein)
- ncfA (cytosolic factor p67)
- noxA (flavocytochrome b large subunit)
- noxB (flavocytochrome b large subunit)
- noxC (flavocytochrome b large subunit)
- prdx4 (thioredoxin peroxidase)
- prdx5 (hypothetical protein)
- sod2 (superoxide dismutase)
- sodA (superoxide dismutase)
- sodB (superoxide dismutase)
- sodC (superoxide dismutase)
- sodD (superoxide dismutase)
- sodE (superoxide dismutase)
- sodF (superoxide dismutase)
- trrA (thioredoxin reductase)

Identifier: GO:0072593
Synonyms: reactive oxygen species metabolism; ROS metabolic process
Parent terms: is a metabolic process
Child terms with annotated genes: superoxide metabolic process (14); hydrogen peroxide metabolic process (6); reactive oxygen species biosynthetic process (1)
